# PMC10291819-13287 2023 3380 MOESM10 ESM.pdf-29-ZNF345 ZNF345

Organism: Homo sapiens
Source: Enrichr library Rummagene transcription factors
Set type: gene sets mined from supplementary tables of open-access papers
Resource: https://rummagene.com/

Genes (31):
ANKH, ARHGAP22, ARHGAP31, AVIL, BAIAP2L1, CERCAM, CREBRF, DPP7, EEPD1, GGN, HECA, JAM2, KCNK1, LTBP1, MATCAP2, MMD, MTMR11, MXD4, NMRK1, PTPN3, RABGAP1, RFTN1, SGCD, SPATA20, SRPX2,
TBCK, TMEM8B, ULK4, VAX2, VSIR, ZNF880

Study: PMC10291819
